Disease: von Willebrand's disease 2
Species: Drosophila melanogaster
Database: Alliance of Genome Resources disease annotations
Description: A von Willebrand's disease characterized by qualitative but not quantitative abnormalities of the VWF protein that has material basis in mutation in the VWF gene which maps to chromosome 12p13.
Identifier: DOID:0060574
Synonyms: type IIA von Willebrand disease; Type IIB von Willebrand Disease; Type IIM von Willebrand Disease; Type IIN von Willebrand Disease; Type II von Willebrand Disease; Von Willebrand disease II
Parent terms: is a von Willebrand's disease
Evidence codes: IEA electronic annotation

Associated genes (3):
- if (inflated): implicated via orthology, IEA based on ITGA2B (Hsa)
- ItgaPS4 (Integrin alphaPS4 subunit): implicated via orthology, IEA based on ITGA2 (Hsa)
- scb (scab): implicated via orthology, IEA based on ITGA2 (Hsa)
